microRNA set: mir-1204
Organism: Homo sapiens
Source: miEAA, miRBase Family precursor

microRNAs (1):
hsa-mir-1204
